trimellitic anhydride allergic asthma
Mus musculus, Rat Genome Database disease ontology annotations

An allergic asthma that has allergic trigger trimellitic anhydride.

Identifier: DOID:0040047
Synonyms: allergic asthma to TMA
Parent terms: is a allergic asthma
Evidence codes: IEP expression pattern

Genes annotated directly (3):
- Trpa1 (transient receptor potential cation channel, subfamily A, member 1): IEP PMID:30716586
- Trpv1 (transient receptor potential cation channel, subfamily V, member 1): IEP PMID:30716586
- Trpv2 (transient receptor potential cation channel, subfamily V, member 2): IEP PMID:30716586
